adenylate cyclase-activating G protein-coupled cAMP receptor signaling pathway
Dictyostelium discoideum, Gene Ontology annotations

An adenylate cyclase-activating G protein-coupled receptor signaling pathway initiated by extracellular cAMP binding to its receptor on the surface of the target cell, and ending with the regulation of a downstream cellular process.

Identifier: GO:0140582
Synonyms: extracellular cAMP signaling pathway
Parent terms: is a adenylate cyclase-activating G protein-coupled receptor signaling pathway
Aspect: biological process
Evidence codes: IDA direct assay; IEA electronic annotation; IGI genetic interaction; IMP mutant phenotype

Genes annotated directly (38):
- fttB (hypothetical protein): acts upstream of or within, IMP PMID:32818671
- rasD (Ras GTPase): involved in, IMP PMID:2885843
- acaA (adenylate cyclase): involved in, IMP PMID:20670432; IMP PMID:28302905
- cafA (hypothetical protein): involved in, IDA (part of DDANAT:0000004) PMID:37921687
- cpiA (cystatin A1): involved in, IDA (part of cellular response to starvation) PMID:37921687
- torA (hypothetical protein): acts upstream of or within, IMP PMID:11157987
- gskA (GSK family protein kinase): acts upstream of or within, IMP PMID:20534815
- gpaA (G-protein subunit alpha 1): involved in, IMP PMID:8280098
- DDB_G0277115 (doublecortin domain-containing protein): acts upstream of or within, IGI with lis1 (part of aggregation involved in sorocarp development) PMID:21034843
- ifkA (GCN2 subfamily protein kinase): involved in, IMP PMID:12697064
- lis1 (WD40 repeat-containing protein): acts upstream of or within, IGI with DDB_G0277115 (happens during aggregation involved in sorocarp development) PMID:21034843
- ctxB (cortexillin II): involved in, IGI with ctxA PMID:22114350; IEA
- hd (Huntingtin family protein): acts upstream of or within, IMP PMID:30916411
- gtaM (GATA zinc finger domain-containing protein 13): involved in, IDA (part of aggregation involved in sorocarp development) PMID:37921687
- dscE (discoidin II): involved in, IDA (part of aggregation involved in sorocarp development; part of DDANAT:0000004) PMID:37921687
- DDB_G0288147 (PKC domain-containing protein, PE/DAG binding): acts upstream of or within, IMP PMID:26183108
- pkaC (PKA family protein kinase): involved in, IMP PMID:28302905
- yakA (DYRK family protein kinase): acts upstream of or within, IMP PMID:20670432
- pspA (cell surface glycoprotein PsA precursor): involved in, IDA (part of DDANAT:0000405) PMID:37921687
- adprt1A (NAD+ ADP-ribosyltransferase): acts upstream of or within, IMP PMID:30866055
- gbfA (G-box binding factor): acts upstream of or within, IMP (part of aggregation involved in sorocarp development) PMID:9698452
- gpbA (G protein b): involved in, IMP PMID:18635356
- pdeE (beta-lactamase domain-containing protein): involved in, IMP PMID:12574165
- ctxA (actin binding protein): involved in, IGI with ctxB PMID:22114350; IEA
- DG1106 (Kelch repeat-containing protein): acts upstream of or within, IMP PMID:20670432
- mfeA (hypothetical protein): acts upstream of or within, IMP PMID:15066197
- zakA (CZAK family protein kinase): involved in, IMP PMID:17085634
- dia2 (hypothetical protein): involved in, IMP PMID:17825085
- carA-1 (G-protein-coupled receptor): involved in, IDA PMID:11264536; IGI with carC PMID:7949426; IMP PMID:7949426; IMP (has input plc) PMID:8280098; 1 more
- dhkA (HisK family protein kinase): involved in, IMP PMID:12796307
- ctnA (component of the counting factor complex): involved in, IDA (part of cellular response to starvation) PMID:37921687
- erkB (ERK subfamily protein kinase): involved in, IDA PMID:15131307; IMP PMID:7844154
- mlkA (CAM kinase): involved in, IDA PMID:3029131
- srfB (hypothetical protein): acts upstream of or within, IMP PMID:18339368
- gtaC (GATA zinc finger domain-containing protein 3): involved in, IDA PMID:24653039
- carA-2 (G-protein-coupled receptor): involved in, IDA PMID:11264536; IGI with carC PMID:7949426; IMP PMID:7949426; IMP (has input plc) PMID:8280098; 1 more
- carC (G-protein-coupled receptor): involved in, IGI with UniProtKB:P13773 PMID:7949426
- dhkK (HisK family protein kinase): acts upstream of or within, IMP PMID:16473345
